# autosomal dominant cerebellar ataxia

Organism: Homo sapiens
Source: DISEASES (Jensen lab), knowledge channel; confidence from 1 to 5

A cerebellar ataxia that has material basis in autosomal dominant inheritance.

Genes annotated directly (1):
- ATN1 (atrophin 1): confidence 5, MedlinePlus

Genes annotated directly: confidence 4, UniProtKB-KW (37):
- PPP2R2B (protein phosphatase 2 regulatory subunit Bbeta)
- STUB1 (STIP1 homology and U-box containing protein 1)
- PRKCG (protein kinase C gamma)
- PLD3 (phospholipase D family member 3)
- ZFHX3 (zinc finger homeobox 3)
- KCNC3 (potassium voltage-gated channel subfamily C member 3)
- GRM1 (glutamate metabotropic receptor 1)
- TPP1 (tripeptidyl peptidase 1)
- DAB1 (DAB adaptor protein 1)
- FAT2 (FAT atypical cadherin 2)
- TMEM240 (transmembrane protein 240)
- TDP2 (tyrosyl-DNA phosphodiesterase 2)
- KCND3 (potassium voltage-gated channel subfamily D member 3)
- SNX14 (sorting nexin 14)
- THAP11 (THAP domain containing 11)
- EEF2 (eukaryotic translation elongation factor 2)
- VPS41 (VPS41 subunit of HOPS complex)
- CACNA1G (calcium voltage-gated channel subunit alpha1 G)
- MME (membrane metalloendopeptidase)
- TRPC3 (transient receptor potential cation channel subfamily C member 3)
- BEAN1 (brain expressed associated with NEDD4 1)
- ATXN7 (ataxin 7)
- TTBK2 (tau tubulin kinase 2)
- ATXN10 (ataxin 10)
- AFG3L2 (AFG3 like matrix AAA peptidase subunit 2)
- PUM1 (pumilio RNA binding family member 1)
- ITPR1 (inositol 1,4,5-trisphosphate receptor type 1)
- SCYL1 (SCY1 like pseudokinase 1)
- FGF14 (fibroblast growth factor 14)
- DAGLA (diacylglycerol lipase alpha)
- ELOVL4 (ELOVL fatty acid elongase 4)
- TGM6 (transglutaminase 6)
- TBP (TATA-box binding protein)
- CCDC88C (coiled-coil and HOOK domain protein 88C)
- PNPT1 (polyribonucleotide nucleotidyltransferase 1)
- ELOVL5 (ELOVL fatty acid elongase 5)
- ATXN7-2

Genes annotated directly: confidence 5, MedlinePlus | confidence 4, UniProtKB-KW (5):
- ATXN1 (ataxin 1)
- ATXN2 (ataxin 2)
- ATXN3 (ataxin 3)
- CACNA1A (calcium voltage-gated channel subunit alpha1 A)
- NOP56 (NOP56 ribonucleoprotein)

Identifier: DOID:1441
Parent terms: is a autosomal dominant disease; is a cerebellar ataxia
Child terms with annotated genes: spinocerebellar ataxia 1 (1); spinocerebellar ataxia 2 (1); spinocerebellar ataxia 6 (1); spinocerebellar ataxia 36 (1); dentatorubral-pallidoluysian atrophy (1); Machado-Joseph disease (1)
